# somite 20

Organism: Danio rerio
Source: Alliance of Genome Resources curated wild-type expression
Aspect: zebrafish anatomy

Undifferentiated mesodermal component of early trunk or tail segment 20 or metamere, derived from paraxial mesoderm; forms the myotome, sclerotome and perhaps dermatome.

Genes expressed here (2):
- myhz1.1 (myosin, heavy polypeptide 1.1, skeletal muscle): (Larval:Protruding-mouth, RNA in situ) PMID:24523292; (Hatching:Pec-fin, RNA in situ) PMID:24523292
- myhz1.3 (myosin, heavy polypeptide 1.3, skeletal muscle): (Hatching:Pec-fin, RNA in situ) PMID:24523292; (Larval:Protruding-mouth, RNA in situ) PMID:24523292

Identifier: ZFA:0000156
Parent terms: is a somite
